Transcription factor: HINFP (histone H4 transcription factor)
Species: Homo sapiens
Database: ChEA3 tissue library, innate immunity
Content: genes co-expressed with the factor in samples of this tissue

Co-expressed genes (300):
ZNF383, FAM221A, PLPP2, CA5A, TRIM73, TRIM72, GCNT3, SLC27A5, CATSPERG, C15orf40, PKD1L2, SPINK9, RP11-307A17.2, ZNF829, SCRG1, ZNF26, NOS1, RPS6KA5, OPRD1, KLRD1, WFDC1, CRX, ALG14, TSPAN10, PDE4C,
ZNF850, SACK1F, FBXL18, C4orf36, KIR3DX1, TAF8, TCF23, SAG, USHBP1, GTF2IRD2, ZNF442, NPFFR1, EFCAB11, MYLK3, KIF6, NEK5, PGBD4, PGM5P2, NKAP, SCLY, HSD17B2, CFAP92, C2orf81, PCDHB1, MCF2L2,
ZNF7, RP11-583F2.1, CYP3A5, ZNF527, AC073333.1, PPP1R13L, ZBTB8B, STAP2, SLC35E3, LRRC57, MPLKIP, RAD54L2, DAND5, ZNF426, ZNF891, RP11-111M22.2, RASEF, CYP1A2, PDE11A, PRSS27, TSSC2, AP4S1, INO80C, AC073065.3, FAM228B,
RHD, ADGRD2, C2CD3, ZNF556, HNRNPA1P54, NANOG, ZNF490, ELAPOR1, GSTO2, DENND2C, GDPGP1, WTIP, ZNF716, CFAP221, POU2AF1, ZNF665, MANSC1, SPIRE2, ZNF774, MOGAT3, METTL21A, CYP4F8, GSDMB, LRRC74B, CHST12,
C6orf132, CTD-2521M24.4, TOGARAM2, PLA2R1, CNKSR3, SLC9A4, SLC1A6, PLIN5, GPLD1, ZNF321P, TMEM116, CCDC122, MGAT4C, MEIOC, MRPS17P1, TYRO3, CFAP97D1, LYPD5, ETFBKMT, LIPH, AL023875.1, MYO15A, RBM22P2, RP5-994D16.11, METTL8,
EFCAB12, CFAP69, KCNA7, HERC2P8, TMPRSS4, PPIAL4G, CRPPA, GABPB2, WDR31, FUT2, EFCAB5, CFAP74, ZNF835, GNRHR2, ADGRF1, SLC25A45, ZNF506, HYKK, RP11-286N22.8, GRM6, ZC3H11D, CYB5R5, LRRC2, LMOD3, COL28A1,
CHST6, MTO1, ADAMTSL3, SLC15A1, HERC2P5, KCNJ6, SPP2, ZNF493, MTRFR, ZBTB8A, CMB9-22P13.1, FBXO48, MARVELD2, ZNF280B, INMT, CFAP107, ZSWIM1, EXPH5, NRDE2, GEMIN6, MRPS23, ZNF70, ZC3H8, RP5-1000K24.2, ZNF396,
H2BC26, DEPDC4, PCBD2, ANKS4B, DMAC2L, AC008132.13, SH2D3A, CLDN4, GYG2P1, POTEC, TSLIG3C, DNAJC22, CAPS, XPNPEP3, BORCS8, YAF2, AC009060.1, POLR1C, KLB, GALR1, MAB21L3, FLT3LG, CCNB3P1, SEC14L6, AC004813.1,
ATP1A4, EML6, ZNF585B, CDKL5, TMEM212, AGBL4, MLANA, AC156455.2, RP11-451G4.2, REXO1L1P, CIBAR1P2, SLC25A16, CTC-543D15.1, ZNF99, BTBD9, RP11-44D5.1, AP1S3, AKR1B15, MYCBPAP, ACSBG1, ASB3, GTF2IP7, MROH7, U2AF1L4, PDZD7,
TMEM78, ZNHIT1, C4BPB, FUT1, NUGGC, ZNF440, OR7D2, LRCH3, FAM153B, RASSF6, RP11-10O17.1, CTD-2026D20.3, KCNE4, GUSBP3, SLC52A1, ZNF765, SLC3A1, MYO3B, CCDC169, OPA3, CA5B, ZBTB25, SHISA9, SENP5, PLXDC1,
HLA-V, CRYBB2P1, SPATA6L, CTRC, KCNG4, ADAM32, HTN1, MS4A2, POLN, SLC24A2, FRK, FAM107A, RP11-358L22.2, GJD2, ZNF788P, AC008914.1, CTD-2554C21.2, RP11-15G8.1, ASB18, SLC35G5, ASPA, PIGL, ONECUT3, TRAPPC2, ABHD1,
RAD51D, YWHAQP5, ZNF169, IZUMO2, TFAP4, MYH7B, ZNF546, AC017081.1, AC017081.3, C8orf34, SFXN2, ZNF208, MMS22L, SYT12, ABCC9, PIGB, TYW5, TPH2, NOPCHAP1, EYS, SLC2A11, ZIK1P1, SLFN12L, RP11-229P13.2, ZNF674
